Organism: Bos taurus
Source: Gene Ontology annotations
Aspect: biological process
Evidence codes: IBA biological aspect of ancestor; IEA electronic annotation; ISS sequence or structural similarity

Genes annotated directly (2):
- MET (MET proto-oncogene, receptor tyrosine kinase): involved in, IBA
- SELENOT (selenoprotein T): involved in, ISS

Genes annotated directly: involved in, IEA (6):
FOXF1 HNF1A PTF1A PROX2 PROX1 HNF1B

Further genes annotated to more specific terms (22):
ARX, BMP4, BMP5, BMP6, CCDC40, CDH2, DLL1, DNAAF1, EIF2AK3, FOXA2, IL6R, INSM1, MIR541, MNX1, NEUROD1, NPHP3, PAX4, PAX6, PDPK1, PDX1, RFX6, SRP54

GO term: pancreas development
The process whose specific outcome is the progression of the pancreas over time, from its formation to the mature structure. The pancreas is an endoderm derived structure that produces precursors of digestive enzymes and blood glucose regulating hormones.
Identifier: GO:0031016
Parent terms: is a animal organ development
Child terms with annotated genes: exocrine pancreas development (2); endocrine pancreas development (18); determination of pancreatic left/right asymmetry (3)
